# hsp90aa1

Organism: Homo sapiens
Source: Harmonizome dataset GeneRIF Biological Term Annotations
Set type: biological term
Association: gene-biological term associations from literature-supported statements describing functions of genes
Measurement: association by literature curation

heat shock protein 90kDa alpha (cytosolic), class A member 1. The protein encoded by this gene is an inducible molecular chaperone that functions as a homodimer. The encoded protein aids in the proper folding of specific target proteins by use of an ATPase activity that is modulated by co-chaperones. Two transcript variants encoding different isoforms have been found for this gene. [provided by RefSeq, Jan 2012] (NCBI Entrez Gene Database, 3320)

Genes (3):
- HSP90AA1 (heat shock protein 90 alpha family class A member 1)
- HSP90B1 (heat shock protein 90 beta family member 1)
- HSP90AB1 (heat shock protein 90 alpha family class B member 1)
